Abnormal Renal Glomerulus Basement Membrane Morphology MP:0011348
Mus musculus, Enrichr library MGI Mammalian Phenotype Level 4 2024

Set type: genes associated with a phenotype
Resource: http://www.informatics.jax.org/

Genes (24):
Actn4, Bcl2l11, Cfh, Col17a1, Col4a1, Col4a3, Col4a4, Col4a5, Crim1, Fas, Foxc2, Gne, Grm1, Gstk1, Itga3, Lama5, Lamb2, Lmx1b, Myo9a, Nphs2, Pdss2, Rrm2b, Syk, Vegfa
